epilepsy and migraine
Homo sapiens, DisGeNET, all sources

UMLS: C0270816
Class: Disease or Syndrome

Score 0.3 or more (2):
ATP1A2 CACNA1A

Score below 0.1, mostly text-mined (5):
- POLG (DNA polymerase gamma, catalytic subunit)
- SCN1A (sodium voltage-gated channel alpha subunit 1)
- SMN1 (survival of motor neuron 1, telomeric)
- SMN2 (survival of motor neuron 2, centromeric)
- LGI1 (leucine rich glioma inactivated 1)
